Organism: Arabidopsis thaliana
Source: Gene Ontology annotations
Aspect: biological process
Evidence codes: IGI genetic interaction

Genes annotated directly (1):
- AT5G22090 (FAF-like protein (DUF3049)): acts upstream of or within, IGI with SNRK2.2, OST1, SNRK2.3 PMID:29618630

Further genes annotated to more specific terms (1):
ANK6

GO term: negative regulation of phosphorylation
Any process that stops, prevents or decreases the rate of addition of phosphate groups to a molecule.
Identifier: GO:0042326
Synonyms: down regulation of phosphorylation; down-regulation of phosphorylation; downregulation of phosphorylation
Parent terms: is a regulation of phosphorylation; is a negative regulation of phosphate metabolic process
Regulates: negatively regulates phosphorylation
Child terms with annotated genes: negative regulation of protein phosphorylation (1)
